Organism: Homo sapiens
Source: Enrichr library Virus-Host PPI P-HIPSTer 2020
Set type: human proteins that interact, or are predicted to interact, with a virus or viral protein
Resource: http://phipster.org/

Genes (24):
- APP (amyloid beta precursor protein)
- BAG3 (BAG cochaperone 3)
- BRCA1 (BRCA1 DNA repair associated)
- C4BPA (complement component 4 binding protein alpha)
- CD46 (CD46 molecule)
- CD55 (CD55 molecule (Cromer blood group))
- CD8A (CD8 subunit alpha)
- CSMD3 (CUB and Sushi multiple domains 3)
- CSNK2A1 (casein kinase 2 alpha 1)
- ELAVL1 (ELAV like RNA binding protein 1)
- FN1 (fibronectin 1)
- GRB2 (growth factor receptor bound protein 2)
- NPM1 (nucleophosmin 1)
- SFN (stratifin)
- SRC (SRC proto-oncogene, non-receptor tyrosine kinase)
- STAT1 (signal transducer and activator of transcription 1)
- STAT3 (signal transducer and activator of transcription 3)
- SVEP1 (sushi, von Willebrand factor type A, EGF and pentraxin domain containing 1)
- YWHAB (tyrosine 3-monooxygenase/tryptophan 5-monooxygenase activation protein beta)
- YWHAE (tyrosine 3-monooxygenase/tryptophan 5-monooxygenase activation protein epsilon)
- YWHAG (tyrosine 3-monooxygenase/tryptophan 5-monooxygenase activation protein gamma)
- YWHAH (tyrosine 3-monooxygenase/tryptophan 5-monooxygenase activation protein eta)
- YWHAQ (tyrosine 3-monooxygenase/tryptophan 5-monooxygenase activation protein theta)
- YWHAZ (tyrosine 3-monooxygenase/tryptophan 5-monooxygenase activation protein zeta)

Gene set: Human rhinovirus A28 1B (VP2)
